# HDQP1 BREAST

Organism: Homo sapiens
Source: Enrichr library Cancer Cell Line Encyclopedia
Set type: genes highly expressed in a cancer cell line relative to other lines
Resource: https://portals.broadinstitute.org/ccle/home

Genes (99):
ABCA4, ACE2, ACOXL, ADAMTSL4, AGBL3, AKAP3, AKAP4, ALOX5, ALPP, ALX3, C10orf67, CALB1, CALCOCO1, CALML5, CDH18, CHMP1B, CLIC5, CMYA5, CORO6, COX6B2, CPNE9, CPZ, CRISP3, CRYGN, CXCL10,
CXCL11, CYP4B1, ERP27, ETV7, FAM186A, FAM9C, GABRP, GJA5, HEATR4, HTR1D, HYAL4, IQCN, KCNAB1, KDM2A, KL, KLHDC7B, KRT81, LIPF, LIPJ, LOC100506480, LOC100507106, LOC285084, LOC440434, LOC541472, LOC692247,
LOC727924, LOC79015, LYNX1, MGC16075, MUC16, MUC4, NAPG, OOEP, OR4N4, PADI1, PALM3, PKD1L2, PLAAT2, PLCXD3, PPP4R1, PSMG2, PSORS1C1, RAB12, RARRES1, RBM4, RBM4B, RCE1, RGL3, RHPN1-AS1, RNMT,
RSAD2, SHFL, SLC1A6, SLC27A6, SLC52A1, SNHG28, SPOCK2, SSPN, STK31, STX19, TLR1, TOP6BL, TRPV6, UPK2, VAPA, VGLL1, WDR86, WSCD2, XG, ZFP42, ZNF436-AS1, ZNF479, ZNF662, ZNF853
